Organism: Homo sapiens
Source: Harmonizome dataset GO Biological Process Annotations 2025
Set type: biological process
Association: gene-biological process associations from curated gene annotations
Measurement: association by literature curation

Genes (9):
GSK3A GSK3B STK39 SELENOS INS PPP1R3B GRB10 ENPP1 INPP5K

Set: negative regulation of glycogen metabolic process
Any process that stops, prevents, or reduces the frequency, rate or extent of the chemical reactions and pathways involving glycogen. (Gene Ontology, GO_0070874)
Link: http://amigo.geneontology.org/amigo/term/GO:0070874
